Rad17 RFC-like complex
Schizosaccharomyces pombe, Gene Ontology annotations

A pentameric protein complex related to replication factor C, which loads a trimeric complex of checkpoint proteins (known as the checkpoint clamp or 9-1-1 complex) onto DNA at damage sites; functions in DNA damage cell cycle checkpoints. In Schizosaccharomyces pombe the subunits are known as Rad17, Rfc2, Rfc3, Rfc4, and Rfc5, while in Saccharomyces cerevisiae the subunits are known as Rad24p, Rfc2p, Rfc3p, Rfc4p, and Rfc5p.

Identifier: GO:0031389
Synonyms: Rad17-RFC; Rad17-RLC; Rad24p RFC-like complex; RFC (Rad17)
Parent terms: is a protein-containing complex; part of chromosome
Aspect: cellular component
Evidence codes: IBA biological aspect of ancestor; IEA electronic annotation; ISO sequence orthology; NAS non-traceable author statement

Genes annotated directly (5):
- rad17 (RFC-like checkpoint protein Rad17): part of, NAS PMID:20505337; IEA; IBA
- rfc2 (DNA replication factor C complex subunit Rfc2): part of, NAS PMID:20505337; ISO
- rfc3 (DNA replication factor C complex subunit Rfc3): part of, NAS PMID:20505337; IBA
- rfc4 (DNA replication factor C complex subunit Rfc4): part of, NAS PMID:20505337; IBA
- rfc5 (DNA replication factor C complex subunit Rfc5): part of, NAS PMID:20505337; IBA
